# Congestive heart failure

Organism: Homo sapiens
Source: DisGeNET, all sources
Class: Disease or Syndrome

Score 0.3 or more (132):
ATP2A2 ADRB1 GRK2 AGT AGTR1 ACE EDN1 HIF1A IL6 NOS3 NPPA NPPB TNF PPARGC1A CCL2 MSTN SOD2 HMOX1 ADRB3 CCN2 HTR2B RAC1 PPARG TNNT2 ALB
AVP CRP EDNRA GCG NRG1 IL1B NR3C2 NFE2L2 PIK3CG PLN PTH REN SCN5A VEGFA ADIPOQ GDF15 FBLN5 PPP1R1A PTGS2 ADRA2C SIRT1 CYBB NOS2 SERPINE1 SLC9A1
TNFRSF1A NOX4 UCN2 EDNRB MYH6 PON1 PRL VWF CAT CSF2 CXCL8 MYH7 XDH IFNG PEBP1 POMC TLR2 RETN AVPR2 CS CSF3 ENG EPHX2 GSK3B NPR1
OLR1 RBP4 SOD3 ACACA ACADS CFD GATM HSPB1 PLAT SOD1 UCP1 NRIP1 HAND2 ROCK2 GHRL ACLY ADM ADRB2 APCS APOC1 ATP1A3 ATP2A1 CALR CASP3 CIDEA
ERBB2 FASN FOS GPX4 CXCL2 IGF1 INS ITGB1 LGALS3 MDH2 MME MMP9 PCK1 PDGFRA PDPK1 PRKAR2B MAP2K7 PTGS1 RYR2 SOX4 TP53 CSRP3 APLN DSTN BAMBI
NOX1 TBX20 ACE2 ELOVL6 FIP1L1 KAT8 TUBB

Score 0.1 to 0.3 (320):
MMP2, PRKCA, SLC8A1, IL10, IL17A, MTPN, CASQ2, NR3C1, NOS1, POSTN, SIRT3, BCL2, HSF1, MAS1, MMP1, PRKCB, ADAM17, TIMP1, AGTR2, ALOX15, BNIP3, GNAQ, HMGB1, HP, NPY,
TNFRSF11B, SCD, TH, PARP1, BAX, CX3CR1, CYP11B1, KCNE1, NCAM1, OPA1, P2RX4, FXYD1, TIMP2, TIMP4, UCP3, CORIN, FASLG, ARRB1, DDR1, ECE1, ERBB4, HTR2A, IL6R, KCNK2, PGF,
PPP1CC, SELP, SRI, DYNLL1, NOS1AP, ACAN, ALOX12, BIRC5, FAS, CHRM4, CHRNA4, DIO3, DMD, DNMT1, ENDOG, FKBP1B, FTH1, GJA1, LIF, LMNA, MMP8, MMP13, MMP14, MYOD1, NGFR,
PLCD1, PLD2, MED1, GRK1, SCN8A, TNNI3, TTN, UCP2, FOSL1, FGF23, OGT, BECN1, BAG3, TOMM70, RAMP2, NPTXR, RNLS, CASP12, DES, ERCC8, MT-CO2, SGCD, CAV3, PTEN, DSP,
TAFAZZIN, ACVRL1, HFE, HLA-DRB1, PSEN1, TPI1, TPM1, TET2, PNPLA2, RBM20, ACTC1, CP, FXN, MECP2, MT-CO1, HAMP, PRDM16, GNPTAB, ATP5F1A, CASR, CLIC2, COL1A1, EYA4, FLNA, GDF2,
GPR35, HADHA, LIMK1, MST1, TRIM37, PSEN2, ATXN7, SLC22A5, ABCC8, VCP, IKBKG, SF3B1, SLC17A5, PRKAG2, TRPM4, AGGF1, GTPBP3, ACTB, ADCY5, ADRA1A, ADRA2B, APLNR, AMPD1, ANGPT1, ANGPT2,
ABCC6, ATM, ATP6V1A, BCHE, BMP2, BRS3, VPS51, CALCR, CAV1, CCR6, COL1A2, MAPK14, CST3, NKX2-5, CYP11B2, DECR1, DLST, DNAH8, DPP4, DSPP, DTNA, ELN, FBN1, FGD1, FH,
FLNC, GABPA, GBA1, GDNF, GH1, GLA, GLB1, GLP1R, GNA11, GPR42, GRK5, GTF2I, HADHB, HBA1, HBA2, HNRNPA1, HNRNPA2B1, HRAS, IDS, IL1A, IL18, IRF5, JUP, KCNJ5, KNG1,
LCN2, LEP, SMAD4, MAX, MT-TC, MT-CO3, MT-CYB, MT-ND1, MT-ND4, MT-ND5, MT-ND6, MT-TE, MT-TF, MT-TH, MT-TK, MT-TL1, MT-TQ, MT-TS1, MT-TS2, MT-TV, MT-TW, MYBPC3, MYD88, NDUFB8, NDUFS2,
ENPP1, PEX7, PHYH, PIK3CA, PIK3CB, PIK3CD, PLOD1, PPARA, PRKAR1A, PSMB8, RASA1, REG1A, RET, RFC1, RFC2, RPS19, S100A1, SCN1B, SCN4A, SDHA, SDHB, SDHC, SDHD, SLC5A2, SLC6A8,
SSTR4, ST2, STAT1, SURF1, TCF4, TF, TGFB1, TM7SF2, TSC1, TSC2, TTR, VCL, VHL, BEST1, CLIP2, WRN, ALMS1, SLC25A11, BAZ1B, LPAR2, SNAP29, GTF2IRD1, ADAMTSL2, SCO2, AGPAT2,
SLC19A2, CXCR6, MAPRE2, LDB3, KIF1B, RAB3GAP2, NDUFAF3, BSCL2, TBL2, PPA2, ACAD9, EFEMP2, NDUFAF1, NDUFB11, SDHAF2, TMEM70, CHDH, TMEM127, ACKR3, SELENON, EPG5, GATAD1, ELAC2, CDH23, XYLT1,
XYLT2, IFIH1, FSD1, TMEM43, EHMT1, SLC2A10, FSD1L, CEP19, MYLK2, COG7, SLC25A26, DNAJC19, HJV, COPD, CAVIN1, NSMCE2, MIR21, MIR423, ZGLP1, TTN-AS1

Score below 0.1, mostly text-mined (1308):
APRT, CAD, CRK, CTF1, MFAP1, MAPK1, TLR4, AIMP2, SLC33A1, GRAP2, AHSA1, RNF19A, POLDIP2, PGR-AS1, AKT1, ALDH2, HLA-C, LOX, MUC2, SPP1, DNM1L, RCBTB1, MARCKSL1, GOLGA6A, MIR25,
BDNF, CSH1, CSH2, CYP2D6, STAT3, FZD4, PDE5A, LPAR3, HSPB7, KLF15, LGR6, MRGPRX3, MRGPRX4, GPR151, OXER1, GPRC6A, MRGPRX1, MIR126, VN1R17P, GPR166P, AGER, EGFR, EPO, GATA4, HGF,
HSPA9, IL6ST, MEF2A, PRKD1, UTRN, UTS2, HAVCR1, PPP1R2C, MIR214, MTCO2P12, SERPINA3, BIN1, APOE, CD34, CHGA, CRMP1, NQO1, MTOR, HSPA4, INSRR, MPO, NFKB1, GNE, NPPC, ABCB1,
PKP2, PRKAA2, ROS1, SHBG, SRF, TNFRSF1B, TRPC3, DENR, SELENBP1, MFN2, LRPPRC, MMRN1, DAPK2, CCHCR1, JPH2, IL33, PPARGC1B, PCSK9, MIR150, MIR221, MIR499A, ANXA5, APOA1, AQP2, BRCA1,
CD36, PTK2B, LPA, SMAD3, NPR2, NPR3, PENK, PITX2, PTPA, PRKAA1, MAPK8, ATXN1, SDC4, TAC1, TRPC6, TXN, VDR, XBP1, ARHGEF5, TIMELESS, HCN4, FSTL1, BRD4, ANKRD1, MOV10L1,
CPAP, GINGF2, MUC16, PRRT2, CHAMP1, MIR146A, MIR22, MIR34A, CCR2, MIR665, AAVS1, ACADM, GRK3, RND3, AXL, BSG, CCK, MS4A1, CD59, CDK9, CRYGC, CTNNB1, DBP, DLD, F2RL1,
VEGFD, FOXO3, GPT, HCRTR2, NR4A1, TLX2, TNC, IGFBP7, IL4, INSR, MAOA, MB, MAP3K5, MIF, MYLK, OSM, P2RX1, P2RX7, P2RY2, SERPINA1, PIN1, PKHD1, PPIA, PRKAB1, PTPN1,
RLN2, ROCK1, RYR1, S100B, SLC2A1, SLC6A2, SLC9A3, SLPI, TFAM, THBS2, TRPV1, CXCR4, HDAC9, ABCB6, FSTL3, FST, SEMA4D, MORF4, RIPK3, MPRIP, IL37, SETD2, TNNI3K, TNFRSF12A, SCARA3,
KRT20, RBFOX1, PINK1, DNER, NLRP3, RBM45, IL34, SMYD1, CRYGEP, MIR155, MIR199A1, MIR199A2, MIR19A, MIR210, MIR223, MIR30A, TLX1NB, ABCA4, ACHE, ACR, ACTG1, ACTG2, ADA, ADORA2A, ADORA2B,
AHSG, ALAS2, AKR1B1, ANG, ANPEP, ANXA2, APP, RHOA, ARRB2, STS, ATP2B4, AVPR1A, HCN2, BDH1, BGLAP, BMI1, BMPR2, BNIP3L, TSPO, CAPN1, CASP1, CBR3, CD14, CHI3L1, CLU,
CNP, COL3A1, CPB1, CREM, CRH, CRHR2, CRX, CTNNA1, CTSD, CTSK, CYP1B1, CYP2E1, CYP2J2, DAO, DBH, DSG2, S1PR1, EGR1, ELANE, ELAVL2, ENPEP, ERN1, FBL, ESR1, ESR2,
F8, F10, FABP4, FGFR4, FN1, G6PD, GAD1, GAPDH, GAS6, GCH1, GHSR, CBLIF, GNB3, UTS2R, GSN, GSR, GUCA2A, GUCA2B, HDC, CFH, HK2, HRC, HRH2, HSF2, HSPA5,
HSPD1, HSPG2, HTR4, ICAM1, IGF2, IGFBP4, IGHG3, CXCR2, ILK, CXCL10, IRF1, ITGA2B, ITGB2, ITPR1, KCNH2, KCNQ1, LAD1, LAMC2, LAMP2, LTA, LTBP2, LUM, MGP, MIP, KMT2A,
MMP3, MMP12, PPP1R12A, NHS, CNOT3, CCN3, NT5E, OPRM1, P2RX3, P2RX5, P2RY1, PCSK6, SERPINA5, PDE3A, PDE4A, PDE4D, PDE9A, PDK1, PIM1, PKD2, PLAU, MAPK3, PROC, PTX3, MOK,
RARRES2, RELA, RPGR, CCL19, CCL21, CXCL12, SFTPB, SGK1, SLC5A1, SLN, SMARCA4, SUMO2, STIM1, ZEB1, TGM2, TLR3, TNNC1, TOP2B, TRAF6, TRPC1, TWIST1, SUMO1, UCN, UMOD, VIP,
WNT5A, TFEB, ARID1A, TNFRSF10B, CFLAR, CCN5, P2RX6, IL33R, CD163, PPIG, LONP1, KL, HAND1, FHL5, GAL3ST1, HDAC4, RAPGEF5, NR1H4, CCS, HDAC5, ABCC9, GDF11, NOD1, RACK1, SPON1,
SLC9A6, ATG7, SLC35A1, SLCO1B1, CTCF, CHEK2, ACOT7, P2RX2, MLC1, ANGPTL2, NNT, RBFOX2, DDAH1, SMUG1, PLA2G15, EIF3K, PYCARD, TBK1, DUOX2, FOXP3, GAL, ADIPOR1, GP6, UBR5, ISYNA1,
SIRT6, LUC7L3, DUOX1, RNF111, CASZ1, QRSL1, MFN1, ADCY10, ACSS2, ERBIN, SLC24A3, BIRC6, CREBZF, TRPV4, TMBIM1, AGXT2, VKORC1, ADM2, COL18A1, HOPX, TRIM63, ACCS, NEXN, UCN3, C1QTNF1,
SLCO6A1, TMTC3, RBM24, ACTBL2, GSTK1, MIR130B, MIR132, MIR142, MIR144, MIR18A, MIR182, MIR195, MIR19B1, MIR212, MIR216A, MIR24-1, MIR27B, MIR29B1, MIR29B2, MIR93, POTEKP, MIR340, MIR342, PLF, TRIM72,
MIR425, POTEM, CDKN2B-AS1, MIR208B, C20orf181, P2RX5-TAX1BP3, CST12P, ABCA1, ABCB7, ABL1, ABO, ASIC1, ACP5, ACTA2, ACTN4, ACTN3, ADCY6, ADCYAP1, ADCYAP1R1, ADD1, ADORA1, ADORA3, AGRP, JAG1, ALCAM,
AMBP, ANK2, ANXA6, APOF, BIRC2, XIAP, KLK3, ARG1, ARSB, ARSD, ARSL, ATF3, ATP2A3, ALDH7A1, ATP5PF, AVPR1B, AZU1, B2M, BAD, BCL2A1, BGN, BMP4, BMPR1A, BRCA2, BTD,
C3AR1, C5AR1, CA3, CALCA, CALM1, CAMK2D, CAPG, CAST, CASP2, TNFRSF8, SCARB2, CD40, CD44, CD68, CD69, CD70, CDH15, CDK8, CDKN1A, CDS1, CETP, CGB3, CHGB, CHRM2, LYST,
CHRM3, CIRBP, CISH, CLCN3, CLCNKA, CMA1, CCR4, CCR5, CCR7, ABCC2, CNN1, CNR2, COL11A2, KLF6, COX8A, CPT1A, CPT1B, CPT2, CRABP1, CRAT, CREBBP, CRHR1, CRYZ, CSE1L, CSF1,
CTH, CTNND1, CTRL, CTSB, CTSG, CTSS, CYP1A1, CYP2B6, CYP2C19, CYP3A4, CYP3A5, CYP27B1, DAG1, DCN, GADD45A, DDT, TIMM8A, DMPK, DNASE1, DNM2, DNMT3A, DRD2, ARID3A, DUSP1, DUSP2,
E2F6, EIF4EBP1, ELAVL1, EMD, CTTN, ENO2, EPHA3, ERCC6, ESRRA, ETS1, ETV3, F2, F9, FABP3, FBLN1, FKTN, FDPS, FDXR, FGF2, FGF4, FGF13, FGFR1, FKBP1A, FKBP1AP1, FKBP1AP2,
FKBP1AP3, FKBP1AP4, FOXC1, FOXM1, FOXO1, FLT1, FMOD, FRZB, XRCC6, GAB1, GABBR1, GABRA1, GALNT1, GC, OPN1MW, GFAP, GHRH, GNA12, GOLGB1, GP1BA, CXCR3, GPR17, GPR32, GRIN1, CXCL1,
GSK3A, GSTM1, GSTP1, GSTT1, GUSB, H2AX, HADH, HDAC2, HDLBP, HLA-DQA1, HMBS, HMGB2, HMGCR, HNMT, HNRNPD, HOXD10, PRMT1, HSD11B1, HSPA1A, HSPA1B, HSPA2, HSPB2, ID2, IFNA2, IGF2R,
IGFBP1, IGFBP2, IGFBP5, IKBKB, IL1RN, IL2, IL2RA, IL4R, IL5, IL7, IL9, IL11, IL13RA1, ILF3, IRS1, ISG20, ITGB3, ITPR2, ITPR3, JAK2, JARID2, KCNA2, KCND3, KCNK3, KCNN4,
LCAT, LDLR, LEPR, LGALS1, LGALS3BP, LPL, CYP4F3, LTBP3, LY75, SMAD2, MAP6, MATN1, MC4R, CD46, SMCP, MDM2, ME1, MEF2C, MEOX1, MGAT1, MICE, CXCL9, MITF, MAP3K11, AFDN,
MMP7, MPI, MRC1, MSX2, MTHFR, MTTP, MT-TT, MMUT, MYC, MYF6, MYL2, MYL3, MYL4, MYOC, MYOG, NAGLU, NDUFAB1, NFATC2, NFATC4, NFE2L1, NFIL3, NGF, NME3, NNMT, NOTCH1,
NOTCH3, NRF1, NTS, OGDH, OGN, OPRD1, ORM1, P2RY4, P2RY6, P4HB, FURIN, PAFAH1B1, PAM, PAPPA, PCMT1, PDC, PDE1C, PDK4, PECAM1, PF4, PFN1, PGK1, PIGF, PITX1, PITX3,
PKD1, PLA2G2A, PLG, PMP22, PNMT, POLR2A, PON2, PPA1, PPARD, PPBP, PPID, PPP1CB, PPP1R3A, PPP1R7, PPP2R1A, PPP3CA, PPP5C, PPT1, NPY4R, SRGN, PRKCD, PKN1, PKN2, MAPK9, MAP2K3,
PRTN3, PTBP1, PTGER3, PTGER4, PTN, PTPN6, PTPN11, PURB, PVALB, RAB1A, RAC2, RBP2, RENBP, RGS2, RGS4, RHD, RHO, RNASE3, RORC, RPE65, RPL32, RRAD, RYR3, S100A8, S100A12,
TSPAN31, SAT1, SCN7A, SCN10A, SCT, CCL5, CX3CL1, SDC1, SDC2, SELE, SFTPD, SGCA, SGTA, SIX1, SLC4A3, SLC2A4, SLC4A1, SLC6A4, SLC7A1, SLC12A2, SLC18A3, SLC22A4, SMPD1, SMPD2, SUMO3,
SNAP25, FSCN1, SOAT1, SPARC, SPRR2B, SPTAN1, SPTBN1, SSB, SST, STAT5A, STAT5B, STC1, SULT1E1, STK11, STRN, SULT2A1, SYK, SYT1, TAGLN, TCF7L2, TEAD1, TERF2, TFPI, TFR2, TFRC,
TGFB2, THBS1, THRA, TIMP3, TMSB4X, TPT1, CRISP2, TRAF2, TRAF3, TYR, UGT2B7, UQCRFS1, UVRAG, VCAM1, VDI, VEGFB, VSNL1, NSD2, WNT1, WNT2, XIST, XRCC1, YY1, YWHAE, PCGF2,
ZBTB17, MAP3K12, IL1R2, SCG2, SLMAP, MANF, SLBP, REEP5, LAP, GHS, TCL1A, AKAP1, RBM10, DYSF, NR0B2, PLPP3, STC2, PSMG1, TP63, DGAT1, URI1, RIPK1, TNFSF12, TNFSF10, CDS2,
SUCLA2, PROM1, NR1I2, SPHK1, NAE1, WASF1, HSPB3, TRPA1, ARTN, CLDN10, HGS, MAP3K13, XPR1, IL32, MSC, TSIX, ABCG2, MED23, PICK1, TBPL1, BCAR1, AKAP12, ISG15, FAM53B, KMT2B,
MLEC, PIEZO1, BMS1, MED12, KCNE2, CASP8AP2, NR2E3, HDAC6, NR1H3, COX17, IL18BP, DPP3, PPIF, HIPK3, FRY, NAMPT, RASA4, ATP6AP2, ALYREF, CALCRL, CALCOCO2, STAM2, STUB1, SPEG, MARCHF6,
CNPY2, TRDN, KLF2, RAPGEF3, YAP1, PRMT5, CIB1, CXCL13, SLU7, GNLY, SCGN, CERS1, OGA, YME1L1, TCFL5, KDM5B, PDE10A, LILRB1, SUGT1, FASTK, RALBP1, CKAP4, FERMT2, LILRB4, LIAS,
POPDC1, WDHD1, INSL6, MAP4K5, HRH3, USP18, ECD, VSIG4, KLRK1, TRIM32, NT5C2, MON2, PDS5B, FRMD4B, GPD1L, ARC, PDS5A, ACSL6, RPGRIP1L, NEDD4L, UFL1, CELA3B, TRS-AGA2-3, POFUT1, SLC39A14,
CABIN1, SRRM2, DDAH2, AMACR, PHLDA3, BACE1, OSBP2, IL17RA, DIANPH, BRD1, MTO1, TXN2, PART1, TOR1AIP1, LRIT1, OPTC, ITGB1BP2, OPLAH, FOXP1, SDCBP2, DKK3, VPS4A, OXGR1, BMP10, RBMS3,
HPGDS, MAT2B, TOR2A, SLCO1B3, GIT1, SLC27A6, HIPK2, UBE2T, LGALS13, GNL2, RMC1, MDFIC, RHOD, KCNIP3, KCNIP2, EHD3, EHD2, NOX3, SYCP3, IL22, AK3, NTM, HEBP1, APIP, RMDN1,
ANGPTL4, PLEKHO1, UBAP1, BFAR, AHSP, DACT1, TRPV2, SUCO, UFM1, GDE1, NBAS, KLF13, NLK, ACSL5, CMPK1, RTEL1, MAP3K20, TPCN1, CNTN5, TLR9, NANS, CYTL1, DDIT4, EGLN1, UGT1A1,
MARCHF1, MOCOS, WIPI1, SLC52A1, RMDN3, ADI1, VNN3P, IMPACT, MEG3, TRPV6, SLC30A10, SYBU, ENAH, DCAF6, USE1, BEX1, ZKSCAN7, ZC4H2, YLPM1, METTL3, KCNK13, PNO1, MAP3K7CL, FAM20C, CHPT1,
PLSCR4, PDSS2, NLN, ARID1B, KCNT1, DPP10, CXCL16, RHOU, MYL7, RBM25, CACNG6, SAV1, SLC39A8, GIGYF1, GORASP1, P2RY12, WNK1, UBE2Z, FTO, TMEM109, FKRP, MMP28, ADIPOR2, MYH14, SHCBP1,
CAAP1, NUP85, DGLUCY, PIF1, ZC3H12A, CEP290, CDK5RAP3, LY6G6C, NPL, TXNDC5, UNC93B1, BCL2L12, SESN2, EVA1A, TCHP, MAK16, SPZ1, TRIM55, ATP5MK, ORAI1, ADO, MLIP, MCU, CERS5, DPP9,
MYLK3, GGTLC1, MTG1, TIMM50, ORAI3, MYOCD, CGB5, CGB8, OPN4, TGS1, AZIN2, TXNRD3, FHAD1, OMA1, MRGPRF, DCD, JAML, TPH2, JDP2, DNAAF1, MYOM3, CMPK2, EMB, KLF14, FUNDC1,
ASB14, PRIMA1, ZFP90, LGALS16, GPBAR1, RMDN2, PPM1K, AMZ1, WBP2NL, SLC30A8, SF3B2, ADAMTS16, PPP1R18, ASXL1, NLRP6, MLKL, DHRS7C, PRSS55, TPCN2, RICTOR, NEAT1, EMC10, SYPL2, BTBD8, SLC9C1,
FFAR4, C1QTNF9, NANOS2, NRBP2, COL6A4P1, OSTN, MCIDAS, KCP, ENHO, MALAT1, NPSR1, GASAL1, MIR100, MIR106B, MIR134, MIR137, MIR143, MIR145, MIR148A, MIR17, MIR181C, MIR183, MIR185, MIR197, MIR199B,
MIR20A, MIR200B, MIR205, MIR208A, MIR217, MIR23A, MIR27A, MIR28, MIR296, MIR30C1, MIR30C2, MIR30E, MIR33A, MIR99A, TNFSF12-TNFSF13, PLIN5, LMOD2, MIR148B, MIR324, MIR328, MIR375, BDNF-AS, MIR409, MIR508, NRON,
UCA1, NCF1, MIR539, MIR487B, MIR92B, MIR650, MIR652, OPN1MW2, RNA18SN5, MIR675, MIR147B, MIR744, MIR940, TRAP, HLP, MIR1306, NPPA-AS1, BACE1-AS, TMX2-CTNND1, PPR1, KLRC4-KLRK1, FAME3, MIR4491, LINC-ROR, NPY4R2,
OPN1MW3, AK6, LOC102724197, LINC02210-CRHR1, PERCC1, PDXDC2P, LINC02605, HEAT2

UMLS: C0018802
